# phosphatidylethanolamine metabolic process (GO:0046337)

Organism: Caenorhabditis elegans
Source: WormEnrichr library GO Biological Process GeneRIF Predicted zscore
Set type: genes predicted for the term from their co-expression with genes already linked to it

Genes (200):
kcc-1, swt-1, nte-1, farl-11, str-176, Y37E3.17, T21C9.6, tsg-101, K02F3.2, aco-2, Y54E2A.4, rde-12, asp-5, bre-3, C39D10.7, fat-3, tre-2, osm-11, glna-1, ipla-1, ptr-24, chc-1, Y47G6A.5, fshr-1, wars-1,
mtm-10, pod-2, F37C4.5, tsn-1, rps-3, cct-3, brp-1, alx-1, prel-3, cars-1, cul-3, skn-1, C15H9.4, pitr-1, pck-2, mop-25.1, ampd-1, cyld-1, cdap-2, rabx-5, lip-1, lys-8, ptr-21, rop-1, unk-1,
irg-7, eelo-2, acs-19, gldi-2, rpl-4, copb-1, nxf-1, fat-4, ptr-13, gpdh-3, klf-1, pld-1, F35E12.10, nas-11, erm-1, pgp-11, cest-32, faah-2, unc-116, fat-2, pezo-1, Y32F6A.5, fat-6, cgt-2, kola-2,
rme-8, ppk-3, ptpn-22, kola-5, gsy-1, mca-3, tpi-1, asp-6, gpdh-2, kdin-1, M01F1.4, hum-1, inx-9, hpo-11, cyp-33C7, bath-40, pgm-1, spl-3, snx-3, hpo-34, rle-1, R08F11.1, pygl-1, acer-1, mma-1,
hrg-11.4, scav-2, F25B5.3, Y39A1A.22, vha-6, cpt-2, dyci-1, pde-2, pipp-4P, R148.3, C44H9.5, obr-1, sma-4, B0303.11, aagr-1, gdh-1, Y51F10.3, dpf-5, cept-2, ivns-1, C32F10.8, nkb-1, fln-1, pod-1, hsp-43,
psme-4, ogdh-1, mon-2, egl-4, rps-20, Y73B6BL.31, kola-4, ears-1, azin-1, ipgm-1, ptr-8, nrf-6, gon-2, rack-1, cpl-1, Y53F4B.18, cand-1, B0546.3, pmt-1, nuo-5, tbc-14, T02C5.1, elo-1, tars-1, imph-1,
Y71G10AR.4, mdh-1, sec-24.1, F22G12.4, hsp-1, rpl-9, T04A8.7, dlat-1, cest-25, Y37D8A.2, marc-6, tag-77, lron-7, bcat-1, far-2, pad-1, slmp-1, rme-1, W09D10.4, drh-2, sma-10, rps-3A, ncr-1, mars-1, smp-2,
zmp-4, ctps-1, rpl-7, hpo-27, ubxn-3, K02D10.1, pph-5, elo-3, eat-6, catp-7, emb-8, F40F8.5, rps-4, D2030.2, aagr-2, ndg-4, cpr-6, pyc-1, hrg-11.3, cnt-1, hsp-6, tyr-4, inx-8, nhr-27, Y41D4A.4
